# PMC3930188-813067.f1.pdf-124-SATB1 SATB1

Organism: Homo sapiens
Source: Enrichr library Rummagene transcription factors
Set type: gene sets mined from supplementary tables of open-access papers
Resource: https://rummagene.com/

Genes (64):
GORAB, MSMO1, P3H4, SAV1, SBDS, SBF1, SBF2, SBK1, SBNO2, SBSN, SC5D, SCAMP1, SCAMP2, SCAMP3, SCAMP4, SCAMP5, SCAND1, SCAP, SCAPER, SCARA5, SCARB1, SCARB2, SCARF1, SCARF2, SCCPDH,
SCEL, SCFD1, SCG3, SCG5, SCGB1A1, SCGB2A1, SCGB2A2, SCGB3A1, SCGB3A2, SCHIP1, SCLT1, SCMH1, SCML4, SCN10A, SCN1B, SCN2B, SCN3A, SCN4A, SCN4B, SCN5A, SCN7A, SCN8A, SCN9A, SCNN1A, SCNN1B,
SCNN1G, SCO1, SCO2, SCPEP1, SCRG1, SCRIB, SCRN1, SCRN3, SCRT1, SCT, SCUBE2, SCYL1, SCYL3, SDC1

Study: PMC3930188
